Organism: Homo sapiens
Source: Harmonizome dataset Reactome Pathways
Set type: pathway
Association: protein-pathway associations from curated pathways
Measurement: association by literature curation

Genes (22):
ADAM17, APPL1, CASP10, CASP3, CASP8, CASP9, CFLAR, DAPK1, DAPK2, DAPK3, DCC, FADD, FAS, FASLG, MAGED1, TNF, TNFRSF10A, TNFRSF10B, TNFRSF1A, TNFSF10, UNC5A, UNC5B

Set: Extrinsic Pathway
